Pathway: Notch signaling pathway
Species: Rattus norvegicus
Database: NCI-Nature Pathway Interaction Database, Enrichment Map gene sets
Note: members projected from human orthologs

Genes (50):
- Lnx1 (ligand of numb-protein X 1)
- Maml1 (mastermind-like transcriptional coactivator 1)
- Adam12 (ADAM metallopeptidase domain 12)
- Ctbp1 (C-terminal binding protein 1)
- Dll1 (delta like canonical Notch ligand 1)
- Dnm1 (dynamin 1)
- Rbbp8 (RB binding protein 8, endonuclease)
- Skp1 (S-phase kinase-associated protein 1)
- Notch3 (notch receptor 3)
- Eps15 (epidermal growth factor receptor pathway substrate 15)
- Mib1 (MIB E3 ubiquitin protein ligase 1)
- Jag2 (jagged canonical Notch ligand 2)
- Furin (furin (paired basic amino acid cleaving enzyme))
- Il4 (interleukin 4)
- Mfap2 (microfibril associated protein 2)
- Notch1 (notch receptor 1)
- Kdm1a (lysine demethylase 1A)
- Dll3 (delta like canonical Notch ligand 3)
- Notch2 (notch receptor 2)
- Neurl1 (neuralized E3 ubiquitin protein ligase 1)
- Mfap5 (microfibril associated protein 5)
- Ccnd1 (cyclin D1)
- Cdkn1a (cyclin-dependent kinase inhibitor 1A)
- Cul1 (cullin 1)
- Ncstn (nicastrin)
- Rab11a (RAB11a, member RAS oncogene family)
- Jag1 (jagged canonical Notch ligand 1)
- Skp2 (S-phase kinase associated protein 2)
- Yy1 (YY1 transcription factor)
- Numb (NUMB, endocytic adaptor protein)
- Btrc (beta-transducin repeat containing E3 ubiquitin protein ligase)
- Aph1b (aph-1 homolog B, gamma secretase subunit)
- Cntn6 (contactin 6)
- Eno1 (enolase 1)
- Gata3 (GATA binding protein 3)
- Maml2 (mastermind-like transcriptional coactivator 2)
- Notch4 (notch receptor 4)
- Mark2 (microtubule affinity regulating kinase 2)
- Psenen (presenilin enhancer gamma secretase subunit)
- Myc (MYC proto-oncogene, bHLH transcription factor)
- Itch (itchy E3 ubiquitin protein ligase)
- Dner (delta/notch-like EGF repeat containing)
- Ncor2 (nuclear receptor co-repressor 2)
- Cntn1 (contactin 1)
- Hdac1 (histone deacetylase 1)
- Ptcra (pre T-cell antigen receptor alpha)
- Cbl (Cbl proto-oncogene)
- Dlk1 (delta like non-canonical Notch ligand 1)
- Adam10 (ADAM metallopeptidase domain 10)
- Dll4 (delta like canonical Notch ligand 4)
